Kazal 2
Homo sapiens, Enrichr library Pfam Domains 2019

Set type: genes whose proteins contain a domain or belong to a family
Resource: https://pfam.xfam.org/

Genes (32):
- AGRN (agrin)
- CPAMD8 (C3 and PZP like alpha-2-macroglobulin domain containing 8)
- FST (follistatin)
- FSTL1 (follistatin like 1)
- FSTL3 (follistatin like 3)
- FSTL4 (follistatin like 4)
- FSTL5 (follistatin like 5)
- HTRA1 (HtrA serine peptidase 1)
- HTRA3 (HtrA serine peptidase 3)
- HTRA4 (HtrA serine peptidase 4)
- IGFBP7 (insulin like growth factor binding protein 7)
- IGFBPL1 (insulin like growth factor binding protein like 1)
- KAZALD1 (Kazal type serine peptidase inhibitor domain 1)
- RECK (reversion inducing cysteine rich protein with kazal motifs)
- SLCO1A2 (solute carrier organic anion transporter family member 1A2)
- SLCO1B1 (solute carrier organic anion transporter family member 1B1)
- SLCO1B3 (solute carrier organic anion transporter family member 1B3)
- SLCO1B7 (solute carrier organic anion transporter family member 1B7 (putative))
- SLCO1C1 (solute carrier organic anion transporter family member 1C1)
- SLCO2A1 (solute carrier organic anion transporter family member 2A1)
- SLCO3A1 (solute carrier organic anion transporter family member 3A1)
- SLCO4A1 (solute carrier organic anion transporter family member 4A1)
- SLCO4C1 (solute carrier organic anion transporter family member 4C1)
- SLCO5A1 (solute carrier organic anion transporter family member 5A1)
- SLCO6A1 (solute carrier organic anion transporter family member 6A1)
- SMOC1 (SPARC related modular calcium binding 1)
- SMOC2 (SPARC related modular calcium binding 2)
- SPOCK1 (SPARC (osteonectin), cwcv and kazal like domains proteoglycan 1)
- SPOCK2 (SPARC (osteonectin), cwcv and kazal like domains proteoglycan 2)
- SPOCK3 (SPARC (osteonectin), cwcv and kazal like domains proteoglycan 3)
- TMEFF1 (transmembrane protein with EGF like and two follistatin like domains 1)
- TMEFF2 (transmembrane protein with EGF like and two follistatin like domains 2)
